Disease: Charcot-Marie-Tooth disease type 2J
Species: Homo sapiens
Database: GenCC gene-disease validity submissions
Identifier: MONDO:0011903

Genes (1):
- MPZ (myelin protein zero): supportive (autosomal dominant, Orphanet) PMID:20301462
